microRNA set: choline transmembrane transporter activity (GO:0015220)
Species: Homo sapiens
Database: miEAA, GO Annotations indirect mature

microRNAs (56):
- hsa-miR-764
- hsa-miR-6865-3p
- hsa-miR-3659
- hsa-miR-192-3p
- hsa-miR-3646
- hsa-miR-203a-3p
- hsa-miR-1197
- hsa-miR-1283
- hsa-miR-4797-5p
- hsa-miR-875-5p
- hsa-miR-4668-5p
- hsa-miR-552-3p
- hsa-miR-329-3p
- hsa-miR-4789-3p
- hsa-miR-6790-5p
- hsa-miR-130b-3p
- hsa-miR-335-5p
- hsa-miR-7161-3p
- hsa-miR-362-3p
- hsa-miR-3941
- hsa-miR-186-5p
- hsa-miR-651-3p
- hsa-miR-5695
- hsa-miR-6830-5p
- hsa-miR-4658
- hsa-let-7a-2-3p
- hsa-miR-129-5p
- hsa-miR-4684-5p
- hsa-miR-5692a
- hsa-miR-603
- hsa-miR-5000-3p
- hsa-miR-2681-5p
- hsa-miR-574-5p
- hsa-miR-545-5p
- hsa-miR-619-5p
- hsa-miR-6506-5p
- hsa-miR-19b-3p
- hsa-miR-3133
- hsa-miR-4436a
- hsa-miR-493-5p
- hsa-miR-122-5p
- hsa-miR-6728-5p
- hsa-let-7c-3p
- hsa-miR-8485
- hsa-miR-5589-3p
- hsa-let-7g-3p
- hsa-miR-6744-5p
- hsa-miR-5187-5p
- hsa-miR-1-3p
- hsa-miR-124-3p
- hsa-miR-3156-5p
- hsa-miR-3675-3p
- hsa-miR-3185
- hsa-miR-4311
- hsa-miR-6809-5p
- hsa-miR-323b-3p
